Gene list: PMC6436215-13073 2019 626 MOESM2 ESM.xlsx-NCM-INSR INSR
Species: Homo sapiens
Database: Enrichr library Rummagene kinases
Study: PMC6436215
Set type: gene sets mined from supplementary tables of open-access papers
Resource: https://rummagene.com/

Genes (177):
FADS2, BCAP31, IRF2, BBS7, DEK, DSG3, ARHGEF18, ITGA3, QPRT, COPS6, NFATC3, CHEK1, COL5A1, ING2, DNAJC19, BDNF, MRPS7, LPAR2, GLYCTK, CCT5, GSTA3, YEATS4, MTREX, MDH1, HS3ST5,
MAPK7, CAPN1, BARD1, H2AZ2, EREG, FBXW7, RPL37, RNF144A, GSTA1, MYO9B, KCNV1, S100A11, KAT7, STAT2, SLC2A1, COX5B, CHPF2, ARID4B, BATF, COL17A1, CPSF7, GNA12, POR, CDH1, PARP1,
DGKZ, HARS1, MT1X, ATP6V0E2, EPC1, HSPA1B, ATP6V1B2, RPS11, TAS1R3, GATAD2A, DDX23, CDK5, TALDO1, DNMT3A, LIPE, EXT1, CLCN2, GSTA2, ZMAT5, CBX5, MYBBP1A, RAE1, CAV1, ITGAE, DUSP1,
CDT1, GALNT2, TMED10, DBNL, PLPP2, CASP6, SPAG9, CAP2, RBX1, CAMK2G, OGDH, ATP5ME, NR2C2, ITGB5, CNOT1, CHEK2, RAB22A, SHC1, IDH1, DPP7, SOAT1, FUCA1, CDK5R1, UXS1, EIF3G,
CENPE, NDUFAF3, F3, CWC22, NEK2, PFN2, RFC5, PDCD1LG2, MT2A, FZD5, COASY, BICD1, MAOA, PRPF3, DHX15, CACNA1C, NCOA3, ASAH1, TRADD, EFEMP2, DOCK7, GALNT5, AXIN2, BMP4, DCTN4,
MFN2, HTR2A, CHD8, CCNF, COL8A1, HSD3B7, CNOT10, C8G, BLM, CFTR, GPAT3, PDS5B, GOT2, DNAJC8, GRPEL2, CDH2, CHPF, NRIP1, PRKRA, BAMBI, IFIT2, SPTBN1, EPN1, CRYL1, BRD8,
MAD1L1, INSIG1, CD99, ARSK, LAMA3, GNA15, CLINT1, CATSPERG, UGP2, ENTPD8, GRK5, EIF3M, FAH, CDC5L, RUNX1, COX6B1, NELFCD, SLC25A4, VRK1, KIF3B, TFB2M, HNF4A, GSTA5, IGFBP5, CCL2,
ETS2, BORA
